PACRG-AS1
Homo sapiens, Enrichr library lncHUB lncRNA Co-Expression

Set type: genes whose expression correlates most with the named gene across public RNA-seq samples
Resource: https://amp.pharm.mssm.edu/lnchub/

Genes (100):
- TP53INP2 (tumor protein p53 inducible nuclear protein 2)
- ZNF536 (zinc finger protein 536)
- FEZ1 (fasciculation and elongation protein zeta 1)
- PACRG (parkin coregulated)
- ODAD3 (outer dynein arm docking complex subunit 3)
- ATP6V0A4 (ATPase H+ transporting V0 subunit a4)
- MTURN (maturin, neural progenitor differentiation regulator homolog)
- ATP6V1G3 (ATPase H+ transporting V1 subunit G3)
- TMEM38A (transmembrane protein 38A)
- RHBG (Rh family B glycoprotein)
- TBC1D14 (TBC1 domain family member 14)
- GALNT17 (polypeptide N-acetylgalactosaminyltransferase 17)
- UGT8 (UDP glycosyltransferase 8)
- MOBP (myelin associated oligodendrocyte basic protein)
- DMRT2 (doublesex and mab-3 related transcription factor 2)
- C3orf18 (chromosome 3 open reading frame 18)
- SEC14L5 (SEC14 like lipid binding 5)
- MOG (myelin oligodendrocyte glycoprotein)
- SLC43A2 (solute carrier family 43 member 2)
- PVALB (parvalbumin)
- PXK (PX domain containing serine/threonine kinase like)
- DBNDD2 (dysbindin domain containing 2)
- SYS1-DBNDD2 (SYS1-DBNDD2 readthrough (NMD candidate))
- SLCO1A2 (solute carrier organic anion transporter family member 1A2)
- HAPLN2 (hyaluronan and proteoglycan link protein 2)
- OTUD7A (OTU deubiquitinase 7A)
- ABCA2 (ATP binding cassette subfamily A member 2)
- DUSP15 (dual specificity phosphatase 15)
- GPR62 (G protein-coupled receptor 62)
- BSND (barttin CLCNK type accessory subunit beta)
- SH3GL3 (SH3 domain containing GRB2 like 3, endophilin A3)
- NKAIN2 (sodium/potassium transporting ATPase interacting 2)
- TBC1D1 (TBC1 domain family member 1)
- TPPP (tubulin polymerization promoting protein)
- ERMN (ermin)
- PRR18 (proline rich 18)
- CHADL (chondroadherin like)
- SIRT2 (sirtuin 2)
- ATP6V1A (ATPase H+ transporting V1 subunit A)
- MAP6D1 (MAP6 domain containing 1)
- STMN4 (stathmin 4)
- TMEM213 (transmembrane protein 213)
- PDE1C (phosphodiesterase 1C)
- GPRC5B (G protein-coupled receptor class C group 5 member B)
- GABARAPL1 (GABA type A receptor associated protein like 1)
- BACE1 (beta-secretase 1)
- SLAIN1 (SLAIN family member 1)
- CNDP1 (carnosine dipeptidase 1)
- PAQR6 (progestin and adipoQ receptor family member 6)
- CLNK (cytokine dependent hematopoietic cell linker)
- TMEM235 (transmembrane protein 235)
- HSD11B2 (hydroxysteroid 11-beta dehydrogenase 2)
- SYT17 (synaptotagmin 17)
- MAG (myelin associated glycoprotein)
- KLHL32 (kelch like family member 32)
- PLEKHB1 (pleckstrin homology domain containing B1)
- CNTNAP4 (contactin associated protein family member 4)
- GPR37 (G protein-coupled receptor 37)
- KLHL3 (kelch like family member 3)
- KRTAP5-8 (keratin associated protein 5-8)
- CNP (2',3'-cyclic nucleotide 3' phosphodiesterase)
- SEPTIN4 (septin 4)
- CARNS1 (carnosine synthase 1)
- SLC5A11 (solute carrier family 5 member 11)
- LOC107983987 (small integral membrane protein 34B)
- CLDN11 (claudin 11)
- CLN8 (CLN8 transmembrane ER and ERGIC protein)
- ACSS3 (acyl-CoA synthetase short chain family member 3)
- SLC4A1 (solute carrier family 4 member 1 (Diego blood group))
- CLCNKB (chloride voltage-gated channel Kb)
- KIF21A (kinesin family member 21A)
- PLP1 (proteolipid protein 1)
- MVB12B (multivesicular body subunit 12B)
- INSYN1 (inhibitory synaptic factor 1)
- TSPAN5 (tetraspanin 5)
- TRIM50 (tripartite motif containing 50)
- KLK15 (kallikrein related peptidase 15)
- B3GAT1 (beta-1,3-glucuronyltransferase 1)
- CLDND1 (claudin domain containing 1)
- RAB40B (RAB40B, member RAS oncogene family)
- OPALIN (oligodendrocytic myelin paranodal and inner loop protein)
- SMIM34 (small integral membrane protein 34)
- ATP6V0D2 (ATPase H+ transporting V0 subunit d2)
- HCN2 (hyperpolarization activated cyclic nucleotide gated potassium and sodium channel 2)
- TMEM144 (transmembrane protein 144)
- CMTM5 (CKLF like MARVEL transmembrane domain containing 5)
- OGDHL (oxoglutarate dehydrogenase L)
- FOXI1 (forkhead box I1)
- GRM3 (glutamate metabotropic receptor 3)
- CNTN2 (contactin 2)
- MAPK8IP1 (mitogen-activated protein kinase 8 interacting protein 1)
- APBB1 (amyloid beta precursor protein binding family B member 1)
- EVI5L (ecotropic viral integration site 5 like)
- SECISBP2L (SECIS binding protein 2 like)
- LMTK1 (lemur tail kinase 1)
- FOXI2 (forkhead box I2)
- ANKS1B (ankyrin repeat and sterile alpha motif domain containing 1B)
- MBP (myelin basic protein)
- PLLP (plasmolipin)
- CADM4 (cell adhesion molecule 4)
